Set: TG(18:1(9Z)/20:4(8Z,11Z,14Z,17Z)/24:1(15Z))
Species: Homo sapiens
Database: Harmonizome dataset HMDB Metabolites of Enzymes
Link: http://www.hmdb.ca/metabolites/HMDB50205
Set type: metabolite
Association: protein-metabolite associations by manual literature curation
Measurement: association by literature curation

Genes (34):
- APOA1 (apolipoprotein A1)
- APOA4 (apolipoprotein A4)
- APOA5 (apolipoprotein A5)
- APOB (apolipoprotein B)
- APOC3 (apolipoprotein C3)
- APOE (apolipoprotein E)
- CD36 (CD36 molecule (CD36 blood group))
- CEL (carboxyl ester lipase)
- CES1 (carboxylesterase 1)
- CETP (cholesteryl ester transfer protein)
- CPT1A (carnitine palmitoyltransferase 1A)
- CPT1B (carnitine palmitoyltransferase 1B)
- CPT2 (carnitine palmitoyltransferase 2)
- DGAT1 (diacylglycerol O-acyltransferase 1)
- DGAT2 (diacylglycerol O-acyltransferase 2)
- LIPA (lipase A, lysosomal acid type)
- LIPC (lipase C, hepatic type)
- LIPE (lipase E, hormone sensitive type)
- LIPF (lipase F, gastric type)
- LIPG (lipase G, endothelial type)
- LPL (lipoprotein lipase)
- MGLL (monoglyceride lipase)
- MOGAT1 (monoacylglycerol O-acyltransferase 1)
- MOGAT2 (monoacylglycerol O-acyltransferase 2)
- MOGAT3 (monoacylglycerol O-acyltransferase 3)
- MTTP (microsomal triglyceride transfer protein)
- P4HB (prolyl 4-hydroxylase subunit beta)
- PLB1 (phospholipase B1)
- PNLIP (pancreatic lipase)
- PNLIPRP1 (pancreatic lipase related protein 1)
- PNLIPRP2 (pancreatic lipase related protein 2 (gene/pseudogene))
- PNPLA3 (patatin like domain 3, 1-acylglycerol-3-phosphate O-acyltransferase)
- PNPLA4 (patatin like domain 4, phospholipase and triacylglycerol lipase)
- SLC27A1 (solute carrier family 27 member 1)
